# tertiary syphilis

Organism: Homo sapiens
Source: Harmonizome dataset DISEASES Text-mining Gene-Disease Association Evidence Scores
Set type: disease
Association: gene-disease associations from automated text-mining of biomedical literature
Measurement: association by text-mining

A syphilis that is characterized as the third stage of syphilis that develops after the disappearance of the secondary symptoms and is marked by ulcers and gummas under the skin and commonly by involvement of the skeletal, cardiovascular, and nervous systems. (Human Disease Ontology, DOID_8200)

Genes (27):
FLYWCH1, EXTL3, LIAS, SPTLC1, LSR, STYK1, CD4, KCNA5, SH3BP5, ITPA, CD79A, TCHH, IARS1, CXCL13, COL6A1, TRIM37, FXN, LAP3, NELFCD, MKI67, IL17A, SMUG1, MRAP, MBP, IL4,
FTL, FTH1
